Relations of Homo sapiens AIMP1 in MSigDB transcription factor motif sets, through Pathway Commons

AIMP1 has its expression controlled by PAX4.